Organism: Homo sapiens
Source: miEAA, GO Annotations indirect mature

microRNAs (283):
hsa-miR-106b-5p hsa-miR-548x-5p hsa-miR-32-3p hsa-miR-7109-3p hsa-miR-4538 hsa-miR-148b-3p hsa-miR-548c-3p hsa-miR-449c-3p hsa-miR-4765 hsa-miR-503-3p hsa-miR-548n hsa-miR-144-3p hsa-miR-548am-3p hsa-miR-3133 hsa-miR-656-3p hsa-miR-6499-3p hsa-miR-6835-3p hsa-miR-3613-3p hsa-miR-1264 hsa-miR-8485 hsa-miR-562 hsa-miR-21-5p hsa-miR-4773 hsa-miR-33a-5p hsa-miR-21-3p
hsa-miR-519e-3p hsa-miR-1250-3p hsa-miR-7159-5p hsa-miR-17-5p hsa-miR-98-3p hsa-miR-186-3p hsa-miR-548aj-3p hsa-miR-487a-3p hsa-miR-603 hsa-miR-628-3p hsa-miR-330-3p hsa-miR-31-5p hsa-miR-5584-5p hsa-miR-483-3p hsa-miR-3171 hsa-miR-154-3p hsa-miR-383-5p hsa-miR-424-5p hsa-miR-2054 hsa-miR-7848-3p hsa-miR-381-3p hsa-miR-148a-3p hsa-miR-4692 hsa-miR-500b-3p hsa-miR-802
hsa-miR-5681b hsa-miR-4750-3p hsa-miR-3167 hsa-miR-5586-3p hsa-miR-4328 hsa-miR-4264 hsa-miR-6870-3p hsa-miR-6807-5p hsa-miR-6729-3p hsa-miR-4641 hsa-miR-95-5p hsa-miR-676-5p hsa-miR-8062 hsa-miR-6734-3p hsa-miR-4463 hsa-miR-155-5p hsa-miR-449a hsa-miR-7151-3p hsa-miR-4802-3p hsa-miR-302c-5p hsa-miR-1246 hsa-miR-548ah-3p hsa-miR-3199 hsa-let-7e-5p hsa-miR-338-5p
hsa-miR-1252-3p hsa-miR-758-3p hsa-miR-181a-5p hsa-miR-106a-5p hsa-miR-876-5p hsa-miR-548b-3p hsa-miR-526b-3p hsa-miR-4775 hsa-miR-1-3p hsa-miR-5193 hsa-miR-5580-3p hsa-miR-2681-5p hsa-miR-335-5p hsa-miR-411-5p hsa-miR-2113 hsa-miR-202-3p hsa-miR-506-5p hsa-miR-4703-5p hsa-miR-3924 hsa-miR-4517 hsa-miR-505-3p hsa-miR-4797-3p hsa-miR-137-3p hsa-miR-4536-5p hsa-miR-601
hsa-miR-130b-3p hsa-miR-4781-3p hsa-miR-183-5p hsa-miR-34c-5p hsa-miR-122b-3p hsa-miR-8052 hsa-miR-4519 hsa-miR-6740-3p hsa-miR-449b-5p hsa-miR-19b-3p hsa-miR-4268 hsa-miR-6516-3p hsa-miR-6512-5p hsa-miR-203a-3p hsa-miR-548j-3p hsa-miR-660-3p hsa-miR-561-3p hsa-miR-300 hsa-miR-484 hsa-miR-548aj-5p hsa-miR-10b-5p hsa-miR-6814-5p hsa-miR-133b hsa-miR-4723-3p hsa-miR-92a-3p
hsa-miR-148a-5p hsa-miR-4289 hsa-miR-4691-3p hsa-miR-10a-5p hsa-miR-151a-3p hsa-miR-19b-1-5p hsa-miR-129-5p hsa-miR-1249-3p hsa-miR-942-3p hsa-miR-6504-3p hsa-miR-374b-5p hsa-miR-1290 hsa-miR-504-5p hsa-miR-520h hsa-miR-519d-3p hsa-miR-4725-5p hsa-miR-4639-5p hsa-miR-935 hsa-miR-548ae-3p hsa-miR-571 hsa-miR-6833-5p hsa-miR-3190-3p hsa-miR-190a-3p hsa-miR-3941 hsa-miR-153-5p
hsa-miR-873-5p hsa-miR-1185-1-3p hsa-miR-4668-5p hsa-miR-34a-5p hsa-miR-20b-5p hsa-miR-1251-5p hsa-miR-33b-5p hsa-let-7a-3p hsa-miR-127-5p hsa-miR-421 hsa-miR-622 hsa-miR-3667-3p hsa-miR-33b-3p hsa-miR-5010-3p hsa-miR-539-3p hsa-miR-4635 hsa-miR-769-5p hsa-miR-4438 hsa-miR-4453 hsa-miR-362-3p hsa-miR-5186 hsa-miR-6077 hsa-miR-1468-3p hsa-miR-942-5p hsa-miR-670-3p
hsa-miR-125b-5p hsa-miR-1185-2-3p hsa-miR-3622a-3p hsa-miR-365a-5p hsa-miR-212-3p hsa-miR-515-3p hsa-miR-4789-5p hsa-miR-3942-5p hsa-miR-2467-3p hsa-miR-324-3p hsa-miR-3183 hsa-miR-377-3p hsa-miR-218-5p hsa-miR-1301-3p hsa-miR-495-5p hsa-miR-326 hsa-miR-590-3p hsa-miR-4742-5p hsa-miR-325 hsa-miR-4311 hsa-miR-4422 hsa-miR-5685 hsa-miR-517-5p hsa-miR-6507-3p hsa-miR-4684-5p
hsa-miR-3622b-3p hsa-miR-4666a-3p hsa-miR-4735-3p hsa-miR-1245a hsa-miR-4698 hsa-miR-4789-3p hsa-miR-4269 hsa-miR-1253 hsa-miR-374a-5p hsa-miR-548x-3p hsa-miR-6873-5p hsa-miR-4514 hsa-miR-8086 hsa-miR-3611 hsa-miR-485-3p hsa-miR-548aw hsa-miR-33a-3p hsa-miR-25-3p hsa-miR-20a-5p hsa-miR-1179 hsa-miR-1243 hsa-miR-206 hsa-miR-4272 hsa-miR-1277-5p hsa-let-7f-2-3p
hsa-miR-4530 hsa-miR-5011-5p hsa-miR-186-5p hsa-miR-208b-5p hsa-miR-5692a hsa-miR-500a-5p hsa-miR-100-5p hsa-miR-3678-3p hsa-miR-5680 hsa-miR-4752 hsa-miR-365b-5p hsa-miR-7843-3p hsa-miR-548au-3p hsa-miR-7-5p hsa-miR-548f-5p hsa-miR-6765-3p hsa-miR-3662 hsa-miR-449b-3p hsa-miR-219a-1-3p hsa-miR-8079 hsa-miR-8076 hsa-miR-1261 hsa-miR-3143 hsa-miR-101-3p hsa-miR-324-5p
hsa-miR-4282 hsa-miR-150-5p hsa-miR-150-3p hsa-miR-4302 hsa-miR-6769b-3p hsa-miR-18b-5p hsa-let-7f-1-3p hsa-miR-621 hsa-miR-6715b-5p hsa-miR-4690-3p hsa-miR-520g-3p hsa-miR-4643 hsa-miR-548g-5p hsa-miR-4499 hsa-miR-548p hsa-miR-1277-3p hsa-miR-501-5p hsa-miR-93-5p hsa-miR-329-3p hsa-miR-208a-5p hsa-miR-152-3p hsa-miR-543 hsa-miR-19a-3p hsa-miR-18a-5p hsa-miR-3646
hsa-miR-184 hsa-miR-548aq-3p hsa-miR-759 hsa-miR-5697 hsa-miR-3613-5p hsa-miR-4786-3p hsa-let-7b-3p hsa-miR-466

microRNA set: regulation of smoothened signaling pathway (GO:0008589)
